microRNA set: SLC25A33
Species: Homo sapiens
Database: miEAA, miRTarBase mature

microRNAs (102):
hsa-miR-101-3p hsa-miR-106a-5p hsa-miR-106b-5p hsa-miR-122-5p hsa-miR-1234-3p hsa-miR-1268a hsa-miR-1268b hsa-miR-1289 hsa-miR-129-5p hsa-miR-1304-3p hsa-miR-1304-5p hsa-miR-134-3p hsa-miR-143-3p hsa-miR-143-5p hsa-miR-17-5p hsa-miR-186-3p hsa-miR-193b-3p hsa-miR-1976 hsa-miR-20a-5p hsa-miR-20b-5p hsa-miR-2116-5p hsa-miR-22-5p hsa-miR-2276-3p hsa-miR-26b-3p hsa-miR-302a-3p
hsa-miR-302b-3p hsa-miR-302c-3p hsa-miR-302d-3p hsa-miR-302e hsa-miR-3115 hsa-miR-3135b hsa-miR-3136-3p hsa-miR-3198 hsa-miR-3199 hsa-miR-3652 hsa-miR-365a-5p hsa-miR-365b-5p hsa-miR-372-3p hsa-miR-373-3p hsa-miR-377-5p hsa-miR-4279 hsa-miR-4294 hsa-miR-4309 hsa-miR-4430 hsa-miR-4433a-3p hsa-miR-4485-5p hsa-miR-4534 hsa-miR-4639-3p hsa-miR-4677-5p hsa-miR-4708-5p
hsa-miR-4722-3p hsa-miR-4731-5p hsa-miR-4740-3p hsa-miR-4770 hsa-miR-5001-3p hsa-miR-504-3p hsa-miR-5089-5p hsa-miR-512-3p hsa-miR-519d-3p hsa-miR-520a-3p hsa-miR-520b-3p hsa-miR-520c-3p hsa-miR-520d-3p hsa-miR-520e-3p hsa-miR-520g-3p hsa-miR-520h hsa-miR-526b-3p hsa-miR-5589-5p hsa-miR-5693 hsa-miR-5698 hsa-miR-582-5p hsa-miR-6086 hsa-miR-6088 hsa-miR-610 hsa-miR-619-5p
hsa-miR-6499-3p hsa-miR-6506-5p hsa-miR-6514-5p hsa-miR-655-5p hsa-miR-663b hsa-miR-665 hsa-miR-6716-5p hsa-miR-6727-3p hsa-miR-6736-3p hsa-miR-6741-5p hsa-miR-6747-3p hsa-miR-6778-3p hsa-miR-6787-3p hsa-miR-6789-3p hsa-miR-6794-3p hsa-miR-6840-3p hsa-miR-6890-3p hsa-miR-7107-5p hsa-miR-7108-5p hsa-miR-7114-5p hsa-miR-7155-3p hsa-miR-8052 hsa-miR-8055 hsa-miR-8082 hsa-miR-92a-3p
hsa-miR-93-5p hsa-miR-943
